mitochondrial gene expression (GO:0140053)
Caenorhabditis elegans, WormEnrichr library GO Biological Process AutoRIF

Set type: genes linked to the term through PubMed papers that mention both

Genes (75):
- aak-2 (5'-AMP-activated protein kinase catalytic subunit alpha-2)
- atad-3 (ATPase family AAA domain-containing protein 3)
- atf-4 (Transcription factor atf-4 homolog)
- atfs-1 (Stress activated transcription factor atfs-1)
- cebp-2 (CCAAT/enhancer-binding protein homolog 2)
- ced-3 (Cell death protein 3 subunit p17)
- ced-4 (Cell death protein 4)
- ced-9 (Apoptosis regulator ced-9)
- ceh-23 (Homeobox protein ceh-23)
- cep-1 (Transcription factor cep-1)
- clk-1 (NADPH-dependent 3-demethoxyubiquinone 3-hydroxylase, mitochondrial)
- col-19 (Cuticle collagen 19)
- crtc-1 (CREB-regulated transcription coactivator 1 homolog)
- daf-16 (Forkhead box protein O)
- daf-2 (Insulin-like receptor subunit beta;Protein kinase domain-containing protein;receptor protein-tyrosine kinase)
- dlk-1 (Mitogen-activated protein kinase kinase kinase dlk-1)
- dop-2 (Dopamine receptor 2)
- dve-1 (Homeobox protein dve-1)
- dyn-1 (Dynamin)
- eat-3 (Dynamin-like GTPase OPA1, mitochondrial)
- ech-1.1 (Trifunctional enzyme subunit alpha, mitochondrial)
- eftu-2 (Tr-type G domain-containing protein)
- egl-1 (Programmed cell death activator egl-1)
- eral-1 (GTPase Era, mitochondrial)
- ets-7 (ETS domain-containing protein ets-7)
- fat-5 (Delta(9)-fatty-acid desaturase fat-5)
- fpn-1.1 (Solute carrier family 40 member)
- fzo-1 (Transmembrane GTPase fzo-1)
- haf-1 (HAlF transporter (PGP related))
- hif-1 (Hypoxia-inducible factor 1;PAS domain-containing protein)
- hlh-30 (Helix-loop-helix protein 30)
- hsf-1 (Heat shock transcription factor hsf-1)
- hsp-4 (Endoplasmic reticulum chaperone BiP homolog;Heat shock 70 kDa protein D)
- hsp-6 (Heat shock protein hsp-6)
- hsp-90 (Heat shock protein 90)
- isp-1 (Cytochrome b-c1 complex subunit Rieske, mitochondrial)
- kri-1 (FERM domain-containing protein)
- lars-1 (Leucine--tRNA ligase)
- let-23 (Receptor tyrosine-protein kinase let-23;receptor protein-tyrosine kinase)
- let-60 (Ras protein let-60)
- lgg-1 (Protein lgg-1)
- lgg-2 (Protein lgg;Protein lgg-2)
- lig-4 (DNA ligase IV)
- lin-45 (Raf homolog serine/threonine-protein kinase)
- mdl-1 (Mad-like protein 1)
- mdt-15 (Mediator of RNA polymerase II transcription subunit 15)
- mif-3 (MIF-like protein mif-3)
- mml-1 (BHLH domain-containing protein;Protein WBSCR14 homolog)
- mpk-1 (Mitogen-activated protein kinase mpk-1)
- mtcu-1 (TrmE-type G domain-containing protein)
- mtcu-2 (Protein MTO1 homolog, mitochondrial)
- mtl-1 (Metallothionein-1)
- mttu-1 (putative mitochondrial tRNA-specific 2-thiouridylase 1)
- mxl-2 (Max-like protein homolog 2)
- nhr-49 (NR LBD domain-containing protein;Nuclear hormone receptor family member nhr-49)
- nhr-71 (Nuclear hormone receptor family member nhr-71)
- nsy-1 (Mitogen-activated protein kinase kinase kinase nsy-1;mitogen-activated protein kinase kinase kinase)
- nuo-6 (NADH dehydrogenase)
- pdk-1 (3-phosphoinositide-dependent protein kinase 1)
- pdr-1 (E3 ubiquitin-protein ligase parkin;RBR-type E3 ubiquitin transferase;Ubiquitin-like domain-containing protein)
- pgp-1 (Multidrug resistance protein pgp-1)
- pmk-1 (Mitogen-activated protein kinase pmk-1)
- pmk-3 (Mitogen-activated protein kinase pmk-3;mitogen-activated protein kinase)
- rpl-11.1 (Large ribosomal subunit protein uL5A)
- rrf-1 (RNA-directed RNA polymerase)
- sbp-1 (Processed sterol regulatory element binding protein sbp-1)
- sek-3 (mitogen-activated protein kinase kinase)
- sir-2.1 (NAD-dependent protein deacetylase sir-2.1)
- skn-1 (BZIP domain-containing protein;Protein skinhead-1)
- smf-1 (NRAMP-like transporter smf-1)
- sod-5 (Superoxide dismutase)
- tald-1 (Transaldolase)
- tcer-1 (Transcription elongation regulator 1;WW domain-containing protein)
- tomm-7 (Mitochondrial import receptor subunit TOM7 homolog)
- trak-1 (HAP1 N-terminal domain-containing protein)
